# Renal Insufficiency

Organism: Homo sapiens
Source: Comparative Toxicogenomics Database

Marker or mechanism genes (17):
- ACE (angiotensin I converting enzyme): PMID 9259580
- ADAM10 (ADAM metallopeptidase domain 10): PMID 32715474
- AGT (angiotensinogen): PMID 9259580
- APOE (apolipoprotein E): PMID 20842518
- CYBA (cytochrome b-245 alpha chain): PMID 23325087
- CYP24A1 (cytochrome P450 family 24 subfamily A member 1): PMID 8164439
- EDN1 (endothelin 1): PMID 7967349
- IDH2 (isocitrate dehydrogenase (NADP(+)) 2): PMID 27469509
- IFNA2 (interferon alpha 2): PMID 3597002
- IFNG (interferon gamma): PMID 3091246, 8289579
- INS (insulin): PMID 8606734, 9861226
- LEPR (leptin receptor): PMID 29988851
- MME (membrane metalloendopeptidase): PMID 10485324
- NOTCH2 (notch receptor 2): PMID 32715474
- NOX4 (NADPH oxidase 4): PMID 23325087
- PPARG (peroxisome proliferator activated receptor gamma): PMID 28182703
- TLR4 (toll like receptor 4): PMID 27585667

Therapeutic target genes (1):
- EPO (erythropoietin): PMID 22013135

Identifier: MESH:D051437
